Gene set: MEG-01
Species: Homo sapiens
Database: Harmonizome dataset GDSC Cell Line Gene Expression Profiles
Set type: cell line
Association: gene-cell line associations by differential expression of gene across cell lines
Measurement: gene expression by microarray

High expression (293):
BMP2K CRADD VASP USP15 SOS1 CD33 PAQR3 ZNF175 CARD8 GP6 FCGR2C ZC3H15 ANKRD55 LYVE1 SRSF11 PITRM1 ZNF419 SAMSN1 RUFY1 HSD17B12 RUVBL2 CPA3 CLCA1 EPS15 LEPR
WAC STAB1 FAM117A CRBN FCGR2A CA1 GYPA FCER1A GYPB HBBP1 ITGA2B TBPL1 TAL1 MORC3 RHAG LYL1 SERBP1 TGFB1 ATF7IP2 CCDC28A SIGLEC6 ACTR3 N4BP2L1 FCGR2B UBE2D2
PMCH HMBOX1 ABCC4 FOXD2 SON GMPR DDX3Y MYCT1 TM6SF1 ADGRE2 NFE2 ASMTL KLF1 PRKCB LTC4S ALAS2 FHL3 CD84 DDX5 VSIG4 STARD8 PIK3CB HDC ABHD5 DNAJC6
PCTP SOCS2 NIPSNAP3B ARG2 HHEX WDR37 GATA1 MARCHF3 SNRK CDK11B GFI1B PICALM CYRIB CR1 HBA2 LNPEP CD300C HBA1 CSF2RB DIAPH1 UQCRC2 SH3BGRL3 MOB3B ZSCAN9 CAP1
MTHFD2L LAT GRAP2 PTGS1 RYR3 GCAT SAP30BP CDC42 MTSS1 TRIP12 DOK2 MRPS22 GP1BA FAM32A TAB2 CALB1 GNG5 MYL4 RCHY1 CD69 APOBR U2AF1 MS4A6A MKNK1 KDM5D
SLC25A37 BNIP2 CISH CLIC2 LCP2 HSPA13 BMP6 ELP3 PHACTR2 MINPP1 SNAP23 BHLHE40 HBE1 AP2S1 PLCL1 NUDT4 TFR2 ABO MS4A3 SFPQ PPBP LAPTM4B PIM1 ZNF304 DCTN5
UBR4 ENY2 GTF2F1 GLUL BSDC1 UBE2B YME1L1 LUZP1 ODF2 AGPAT5 TFEC SIRAL2 CTNNBL1 FCER1G STRN3 GMFG TPSAB1 LRRC8B STXBP3 RAB8A TIE1 UTP11 ZNF266 TESPA1 KDR
HINT1 FPR3 CFP IL5RA IL10RA SNX3 HPGD SNRPD2 YY1 TFPT TPST2 CALCRL SOD1 MORF4L1 ZNF451 FAM124B MPP1 LAPTM5 GTF2B RPS4Y1 HPSE2 CFH MED13 FCGR1A THAP1
SERINC1 CETP NTRK1 CMPK1 RIOK3 RNF130 UBAC1 STAM COQ6 PTPRA YBX1 EPB42 CDC42SE1 ACSM3 ARL4A IL10RB ZNF468 ITGA5 FBXL12 BLVRB PDCD6IP BAG4 FAM30A CALM3 FAU
ITGAM CASP8 ERCC1 VPS26C WARS1 RRN3 JUND SLC25A6 MRPL16 BTK STAT5A TCF15 CD68 GCC2 PTPN7 GPSM3 LIMS1 SLC2A3 CTH ANK1 RNF24 PECAM1 KCNMB3 EGFL7 DMTN
RASSF3 NXF3 CLIC1 QPCTL SIN3B DKFZP434A062 FPR1 TPSD1 CDC37 MYO1F RHOG SLC37A1 TDO2 TEK MTPAP MBOAT7 DOCK6 ACTN4 DDB1 CAPZA1 EIF1B PTGER3 THUMPD1 STXBP2 GPBP1L1
ESR2 LTN1 MAP3K20 APOC1 HEPH QTMAN EIF1 SARAF FASTKD5 ALDH8A1 BIN2 USP6NL RHCE MAPK14 NSMCE2 AVPR2 IL3RA MYO9B

Low expression (254):
NDRG3, G3BP1, NLE1, PPP4R2, B3GNT1, LRRC20, SNX27, APTX, AKR7A2, DLEU1, COL4A6, MCAM, MAPKBP1, RRM1, LSM14B, RFC5, SLC2A4RG, MYBPC3, PYY, ADCK2, PLD2, TUBA3C, FH, ATG10, SSNA1,
TMEM106C, FARS2, IGL, SLC25A22, ROGDI, DENND1A, FXYD3, COMMD9, LSG1, CA9, DLX4, BTRC, TCN2, TRMU, SMYD5, PRKAA2, RNFT2, UNG, BPHL, PLCG1, AMACR, RALGPS2, LAMTOR2, ABR, PAFAH1B3,
CRELD1, POP5, SH3GL1, MPZL1, COG4, MEIS1, CLCN4, RRP15, REEP1, ACACB, UPP1, PGM1, ARHGAP12, TMCC1, PTPA, HMOX2, NR1I2, FLJ11710, OTUB2, PWP1, SPG21, EGF, STIMATE, MRTFB, DNAAF5,
TSR2, IFT56, SCHIP1, CBR4, ABCF3, LDB3, FOS, DUSP9, EI24, FXYD2, EPHB2, GPR107, NRTN, IL17RA, DDX47, ERP29, TNFSF4, AMH, SNAPC5, SCPEP1, SYNM, TUBG2, ADGRF5, ABHD10, TMEFF1,
IFT81, OR2W1, SPTAN1, CCNJL, BICDL1, ATP8A2, PREPL, IL17RC, NUBP2, CHMP1A, PDGFB, SNCG, TRIM2, LPCAT1, SLCO1A2, MAP2K5, PEX10, NIT1, AGTR2, PMM1, LPP, WDR70, PCDHGA3, LRRC1, PEX26,
NR3C2, DIPK1A, NECAB3, SFTPC, FOXF2, PLA2G12A, SELL, OR6A2, SRGAP3, CRELD2, SNTB2, EXOC3, CDH1, SLC12A2, SKP2, CLCN5, MANBA, SARNP, HAGH, MRPL17, VOPP1, MATN2, PPP4R3B, CDH17, CCDC28B,
MEGF6, URGCP, ZNF532, MRPL33, SNX17, COA3, TGFA, CNNM2, ROR1, CPNE3, OR7E37P, FBXO21, ARHGAP32, MST1L, MRPS7, ASAP3, CUZD1, MTRR, EDN3, STOML1, MPI, ACTL6A, PMVK, KCNJ15, DHRS2,
UBE2C, DMRT1, GNA12, XPA, SGSH, SLC25A1, NIPSNAP1, CISD1, DMXL2, NANOG, PCDHGC3, TCFL5, TPST1, ABCA2, FER1L4, CCDC81, CCKBR, NFYB, PHLDA3, PPM1G, CCAR2, ZNF174, HYAL2, HADH, FAM149B1,
PDZD2, TMC7, SPIB, HRK, PRDX2, GAREM1, NFS1, YWHAQ, SEPTIN9, EGLN1, PDCD6, MLEC, CX3CL1, CASK, OR7A5, FZR1, PAIP1, SLC66A1, TULP3, TMEM143, KIF5A, USP46, TRAF2, PIN4, VAPB,
GALT, FHL5, ITPR3, LBP, TRAPPC2L, DLEU2, CALCA, VPS50, TNNI3, TSEN2, GFOD2, OPCML, KLHL22, FTCD, QDPR, TNN, FUT7, PAWR, ZNF268, PPM1E, ARHGAP29, ATXN3L, KRT37, SLC39A6, MLANA,
CEP290, SGCE, TRAK1, TMEM144
